Organism: Homo sapiens
Source: Harmonizome dataset TargetScan Predicted Nonconserved microRNA Targets
Set type: microRNA
Association: target gene-microRNA associations predicted using nonconserved miRNA seed sequences
Measurement: association by computational motif search

Genes (169):
ARID1B, RGS1, REDIC1, WDR41, VGLL1, ZNF28, DYM, AKT2, DAZL, HNRNPUL1, CLEC2D, CLEC7A, IQUB, MUC22, ULBP2, GABRP, ING3, BKGD, PTPRJ, AICDA, PRMT2, NAT1, IQCJ, RNASEL, SLC9C1,
SEC23A, AUNIP, TICRR, DNAJB7, SCML1, SERPINB9, HBP1, COL21A1, RNASE13, P3H1, HORMAD1, TNFRSF9, SMS, SLC37A1, WDR18, HMGCS2, ZNF658, RFXAP, SIRT1, GIT2, FAM3C, NPM3, MYOD1, ZNF468, ZNF716,
C1orf74, AIMP2, FCRLA, IBA57, FEM1A, ZNF37A, ZNF234, NMI, SFPQ, CEACAM6, MORF4L1, ZNF577, BRD4, IL33R, ZNF761, SELENOH, ZNF765, KDM5D, TDRKH, BIRC2, IL36RN, HINT3, CCDC81, CLTC, DVL3,
LRIT3, PSMD7, CCNF, TEX35, DUS2, CCDC138, C10orf55, WDR33, UMPS, PTPRK, PRY2, PTAR1, TBCEL, CCNI2, CLCN2, PRY, OXNAD1, MMAA, TM4SF18, MRPL17, TMEFF1, CNOT12, POLDIP3, IMMP2L, TUBD1,
MSANTD3-TMEFF1, TAF11, MAGOHB, CFAP91, TIGD5, SMCO1, MUC7, SPDL1, HERC4, RGS16, ERCC2, KLF11, C2CD4A, GPR161, ZNF148, TAF5, CEP152, SLC26A11, TMPRSS3, TRIM31, ZNF230, ASPH, UBA3, SAMD13, C2orf68,
SPATA31D4, UBE2B, TM4SF20, FMO1, SMARCA2, TMEM141, WHR1, ZNF382, NIPSNAP3B, CARD18, TXNDC16, RAD1, AIFM2, NIPSNAP3A, CR1, BRINP2, TCL1A, COX7A2L, C9, THBS2, TGDS, CDCP2, COXFA4, ARHGAP42, RTKN2,
USP29, PPIA, CD93, ZNF324B, SEMA4D, HMGCLL1, RBBP9, ZNF783, MAGEB1, MS4A6A, PPIF, CFAP65, CRIPAK, ZKSCAN4, OSER1, AFF2, SPINT1, VWA5A, NUDCD1

Set: hsa-miR-29c
Link: http://www.targetscan.org/cgi-bin/targetscan/vert_70/targetscan.cgi?mirg=hsa-miR-29c
